Organism: Rattus norvegicus
Source: DrugCentral

Targets (6):
- Slc6a3 (solute carrier family 6 member 3): pKi 4.75; transporter
- Oprk1 (opioid receptor, kappa 1): pEC50 6.15; gpcr
- Sigmar1 (sigma non-opioid intracellular receptor 1): pEC50 6.15; gpcr
- Oprd1 (opioid receptor, delta 1): pEC50 6.15; gpcr
- Oprm1 (opioid receptor, mu 1): pEC50 6.15; gpcr
- Slc6a4 (solute carrier family 6 member 4): pKi 6.39; transporter

Compound: pethidine
